microRNA set: polysomal ribosome (GO:0042788)
Species: Rattus norvegicus
Database: miEAA, GO Annotations indirect mature

microRNAs (2):
- rno-miR-21-5p
- rno-miR-141-3p
